Relations of Homo sapiens KLHL4 in curated interaction databases, through Pathway Commons

KLHL4 interacts with CUL1 (IntAct) [PMID 30190310]; CUL3 (IntAct/BioGRID) [PMID 21145461, 30190310, 32753315]; DISC1 (IntAct) [PMID 31413325]; DSCAM (IntAct) [PMID 35914814]; KLHL1 (IntAct) [PMID 30190310]; KLHL5 (IntAct) [PMID 30190310]; NUDCD2 (IntAct) [PMID 25036637]; NUDCD3 (IntAct) [PMID 25036637]; TP53 (BioGRID) [PMID 32753315].
KLHL4 is in a complex with CUL3 (IntAct) [PMID 14681455, 24959344, 29249570, 35580799]; RBX1 (IntAct) [PMID 14681455, 24959344, 29249570, 35580799].